HP_ABNORMAL_AFFECT_REGULATION
Homo sapiens, MSigDB 2026.2.Hs, Human Phenotype Ontology

Abnormal affect regulation. A disturbance in the processes by which emotional responses are initiated, modulated, sustained, or terminated in a contextually appropriate manner. Abnormal affect regulation involves maladaptive patterns in the generation, intensity, or control of affective experience and expression, leading to inconsistent, excessive, or insufficient modulation of emotion relative to situational demands. [PMID:23216067, PMID:37925091]

Exact source: HP:0020007

Members (193):
SGSM3, ARL6, RHOBTB2, TARDBP, MT-TL2, BBS9, GLE1, PRKAR1A, ELP1, RNU2-2, CLCNKA, FAM177A1, DGCR6, NEFH, MIR17HG, FTL, VPS35, CHMP2B, USP48, BBS1, TUBB3, SCN2A, MECP2, ANXA11, CREBBP,
SNORD118, TBK1, NTRK1, BPTF, DGCR8, SLC6A17, FIG4, PRNP, CTSF, ERBB4, TREM2, C19orf12, SLC6A19, SLC39A4, NEK1, UNC13A, HDAC8, FMO3, PLA2G6, CASR, FUS, BSND, BRAF, CLTRN, DGCR2,
GIGYF2, PDE11A, SLC2A1, EP300, BBIP1, ARMC5, PRKACA, RNF168, LZTFL1, GNAS, TAF15, BBS12, SQSTM1, KDM5C, SMARCB1, BBS2, BBS4, CCNF, BBS5, GLT8D1, SRPX2, BBS10, SARDH, CDH23, ZFYVE26,
LRRK2, SMARCA2, EIF4G1, CFAP418, MAOA, SMO, IFT27, MKKS, TERT, MKS1, SPG11, PUF60, UBQLN2, SPART, SNCA, ARSA, PSAP, NAGS, RRP12, SLC1A3, GATAD2B, NOTCH3, TBX1, WDPCP, TTC8,
ATXN2, SATB2, IFT74, DNAJC13, ATP1A2, PRPH, OPHN1, LEPR, RNU5B-1, PFN1, CACHD1, PIK3CA, BCS1L, BBS7, B4GALNT1, MED12, MTPAP, TRAF7, VCP, ZFX, GRIK2, SOD1, CLCNKB, TNIK, SDCCAG8,
ATP1A3, CHCHD10, TDO2, SCLT1, VPS13A, CNTNAP2, ESS2, SUFU, KDM1A, PANK2, RFX7, LRP12, POLG, HNRNPA1, OPTN, DAO, ATRX, TRA2B, HLA-DQB1, NAV3, IFT172, LAS1L, SRPK3, HLA-DRB1, AKT1,
CACNA1A, RNF125, TRIM32, KMT2A, USP8, TWNK, GRIN2A, GBA1, CFAP410, AIP, SCAPER, EIF2B1, CEP290, NR3C1, BAP1, EPM2A, POGZ, NPHP1, GNA11, PPP2R5D, GNB2, SPTBN1, HTRA1, MATR3, NHLRC1,
VAPB, DDC, LRRC7, SMARCE1, NF2, GABRG2, PDCD6IP, ANG, PSMD12, PDGFB, PGK1, FEM1B, GALC, DCTN1, DEAF1, TP53, CUL4B, CEP19
